Set: CSNK2A1
Organism: Homo sapiens
Source: Harmonizome dataset PhosphoSitePlus Substrates of Kinases
Set type: kinase
Association: substrate-kinase associations from low-throughput or high-throughput phosphoproteomics data
Measurement: association by data aggregation
casein kinase 2, alpha 1 polypeptide. Casein kinase II is a serine/threonine protein kinase that phosphorylates acidic proteins such as casein. It is involved in various cellular processes, including cell cycle control, apoptosis, and circadian rhythm. The kinase exists as a tetramer and is composed of an alpha, an alpha-prime, and two beta subunits. The alpha subunits contain the catalytic activity while the beta subunits undergo autophosphorylation. The protein encoded by this gene represents the alpha subunit. While this gene is found on chromosome 20, a related transcribed pseudogene is found on chromosome 11. Three transcript variants encoding two different proteins have been found for this gene. [provided by RefSeq, Jul 2014] (NCBI Entrez Gene Database, 1457)
Link: http://www.ncbi.nlm.nih.gov/gene/1457

Genes (248):
SNCA, TERF1, PPARG, PKD2, PTEN, NCF1, MYC, SPTAN1, RRAD, SET, TFAP2A, CTNNA1, M6PR, C1R, PTGES3, ANP32A, HSF1, FGA, SNAI1, BIRC5, MRE11, OAZ2, PDCD5, VAMP4, RRN3,
ABCC1, CORO1C, PLD1, FAF1, MYCN, DZIP1, KLF1, PEA15, DDIT3, MEF2A, GGA1, HES6, CASP9, HDAC1, PDCL, EIF2S2, FOSB, NOTCH1, SERPINF1, CEBPD, RPS6KA4, HMGA2, HOXB6, EIF4EBP1, PSEN2,
IP6K2, PAK1, TOP2A, LEF1, PAWR, ABCF1, PRPF3, BCAM, F5, HSP90AA1, ARNT, PDX1, CTNNB1, IL16, MYH2, RNPS1, PACS1, OTUB1, SLBP, EXOSC9, CARD9, PER2, TOP1, APOE, SAT1,
MAPK9, PML, CDC27, SSRP1, BIK, WAS, ACE, FURIN, CLIP1, PIN4, ASCL1, CDKN1B, HDAC2, MECOM, STAT1, JUN, RELA, PDIA6, SSB, SEPTIN2, RANGAP1, CDC25C, RIGI, NCOR1, CREM,
STARD10, ESR1, VDR, BRCA1, ARRB2, RGS19, TYMS, CDC37, MCM2, CDC25B, CALM3, PPP1R2, HOXB7, YY1, HMGN1, HCLS1, CBX1, CTDP1, AKT1, HSPH1, SHOX, TLE1, SPI1, ATXN3, MAPK1,
AMPH, CBX5, GADD45GIP1, SLC9A5, SLITRK1, MYBL1, GPI, USP7, HDAC6, DAXX, OCLN, RAD9A, PACSIN1, MYBPC3, IGFBP1, IGF2R, GAP43, CREB1, DMBT1, VTN, IFI16, IKZF1, SMC3, CCNH, CDK1,
NR1H3, MYH10, NR4A1, IGFBP3, UBE2R2, NCOR2, STC2, ANP32B, CD5, ITCH, TNFAIP1, CAV2, CSNK2A1, CUX1, MYH9, HHEX, MAZ, PIAS1, STIP1, ODC1, TWIST1, HDAC3, NCAPH, PPM1A, ATF1,
RPS6KA5, MME, NPHP1, STX1A, NCOA2, PTPRC, MYBL2, NFE2L1, NFKBIA, EIF3J, PIK3R1, KIR3DL1, LIG1, LRP6, COL17A1, SRPK1, CDC34, MEF2C, CASQ2, L1CAM, GMNN, SPTBN1, MYF5, XRCC4, PGR,
RAD1, CASP2, PIP4K2A, ERCC3, TFPI, CDH1, TARDBP, BMAL1, NKX2-5, MUSK, AIP, NFKBIB, MYB, SRF, CFTR, MAX, MYL12B, EIF4G1, EIF5, RNF7, MDM2, EEF1D, VHL, FMR1, SIRT1,
SLC3A2, HNRNPC, GMFB, RAD51, TP53, BID, ABCA1, TSPY1, MAPRE2, XRCC1, TELO2, MDC1, WASF2, CD6, WEE1, HNRNPA1, PAX3, TTI1, HSP90AB1, THRA, RPS5, CAPZA1, CSNK2B
